# TARBP1

Organism: Homo sapiens
Source: miEAA, miRTarBase mature

microRNAs (2):
hsa-miR-124-3p, hsa-miR-29c-3p
